# cytokine production (GO:0001816)

Organism: Mus musculus
Source: miEAA, GO Annotations indirect mature

microRNAs (123):
mmu-miR-105, mmu-miR-106a-5p, mmu-miR-1192, mmu-miR-1193-3p, mmu-miR-1195, mmu-miR-1199-5p, mmu-miR-124-3p, mmu-miR-1258-5p, mmu-miR-125a-3p, mmu-miR-128-3p, mmu-miR-1306-5p, mmu-miR-133a-3p, mmu-miR-146a-5p, mmu-miR-146b-5p, mmu-miR-149-5p, mmu-miR-155-5p, mmu-miR-15a-5p, mmu-miR-16-5p, mmu-miR-181a-5p, mmu-miR-1839-5p, mmu-miR-185-5p, mmu-miR-1896, mmu-miR-1897-5p, mmu-miR-1903, mmu-miR-1927,
mmu-miR-1928, mmu-miR-1971, mmu-miR-1981-5p, mmu-miR-199a-5p, mmu-miR-1a-3p, mmu-miR-206-3p, mmu-miR-20b-5p, mmu-miR-210-3p, mmu-miR-2139, mmu-miR-221-3p, mmu-miR-222-3p, mmu-miR-24-3p, mmu-miR-26a-5p, mmu-miR-27a-3p, mmu-miR-27b-3p, mmu-miR-291a-3p, mmu-miR-294-3p, mmu-miR-295-3p, mmu-miR-297a-5p, mmu-miR-297b-5p, mmu-miR-297c-5p, mmu-miR-298-5p, mmu-miR-301b-3p, mmu-miR-302a-3p, mmu-miR-302b-3p,
mmu-miR-302d-3p, mmu-miR-3065-5p, mmu-miR-3069-3p, mmu-miR-3081-3p, mmu-miR-3087-3p, mmu-miR-3089-5p, mmu-miR-3093-3p, mmu-miR-3095-3p, mmu-miR-30a-5p, mmu-miR-30b-5p, mmu-miR-30c-5p, mmu-miR-30d-5p, mmu-miR-30e-5p, mmu-miR-3102-3p, mmu-miR-3103-3p, mmu-miR-323-3p, mmu-miR-324-3p, mmu-miR-329-3p, mmu-miR-340-5p, mmu-miR-342-3p, mmu-miR-3470b, mmu-miR-3471, mmu-miR-3473a, mmu-miR-362-3p, mmu-miR-363-5p,
mmu-miR-367-3p, mmu-miR-376b-3p, mmu-miR-377-3p, mmu-miR-381-3p, mmu-miR-384-5p, mmu-miR-431-5p, mmu-miR-466a-3p, mmu-miR-466d-5p, mmu-miR-466f, mmu-miR-466f-3p, mmu-miR-466h-5p, mmu-miR-466i-3p, mmu-miR-466i-5p, mmu-miR-466j, mmu-miR-466k, mmu-miR-466l-5p, mmu-miR-466m-3p, mmu-miR-466m-5p, mmu-miR-466n-5p, mmu-miR-466o-3p, mmu-miR-466q, mmu-miR-467f, mmu-miR-487b-3p, mmu-miR-495-3p, mmu-miR-5123,
mmu-miR-5135, mmu-miR-539-3p, mmu-miR-541-5p, mmu-miR-5626-3p, mmu-miR-574-5p, mmu-miR-590-3p, mmu-miR-665-3p, mmu-miR-669c-3p, mmu-miR-669e-5p, mmu-miR-669f-3p, mmu-miR-669m-5p, mmu-miR-672-3p, mmu-miR-686, mmu-miR-6998-3p, mmu-miR-7018-5p, mmu-miR-7025-5p, mmu-miR-709, mmu-miR-712-5p, mmu-miR-7220-5p, mmu-miR-741-3p, mmu-miR-743b-5p, mmu-miR-882, mmu-miR-9-5p
